Organism: Homo sapiens
Source: Harmonizome dataset DISEASES Text-mining Gene-Disease Association Evidence Scores 2025
Set type: disease
Association: gene-disease associations from automated text-mining of biomedical literature
Measurement: association by text-mining

Genes (209):
DSPP, DMP1, IL1B, IL6, CXCL8, RUNX2, BGLAP, TNF, BMP2, TRPV1, IBSP, ENG, THY1, MCAM, TAC1, SPP1, TLR4, NT5E, TGFB1, MMP8, BMP7, MMP20, SCN10A, SCN9A, IL1A,
SP7, TLR2, MMP9, ITGB1, PTPRC, MMP3, SCN11A, MEPE, TRPA1, KNG1, IL10, TNFSF11, DEFB104A, FGF2, NGF, NES, CXCL12, CSF3, PTGS2, IFNG, CD34, P2RX3, FAM20A, MMP1, AMBN,
PECAM1, CCL2, MMP2, DLX3, CMKLR1, GAPDH, CEMP1, BMP4, TMEM120A, TRPM8, FGF7, IL4, TNFRSF11B, FGF8, SSUH2, CASP1, ALCAM, FGF9, FGF5, FGF22, FGF18, FGF16, FGF6, FGF20, FGF3,
FGF17, NLRP3, ALPL, CCK, FGF10, NANOG, FGF4, IL17A, WNT10A, PLXNC1, ACTB, NOD1, FAM20C, TRPV2, CD44, IDO1, TRPV4, NGFR, CXCL10, DEFB103A, DEFB4A, SPARC, SIRT6, COL1A1, PXDNL,
PXDN, WNT5A, VCAM1, GDF2, ENAM, FOS, VEZF1, OPRPN, TIMP1, FN1, CTNNB1, TRPV3, NFKB1, TRPM3, POU5F1, ALB, ALPG, MMP13, DEFB104B, AIM2, KLK4, MYD88, NOD2, IL18, UCHL1,
AKT1, ALPI, PIK3CG, CXCR4, PAX9, JUN, CD4, TRAF6, ICAM1, GDNF, TAS2R30, ALPP, HSFX1, NFKBIA, IL2, SEMA3A, NFIC, KDM6B, PIK3CB, PIK3CD, CD68, BDNF, PIK3CA, CNTNAP1, MSX2,
MAPK3, GDF11, NLRP6, HGF, TAS2R19, HIF1A, ANPEP, FBRS, SOX2, MTM1, KBTBD7, CPNE7, DEFB1, LINGO3, EGF, TIMP2, IL13, CASP3, CXCL1, TGFB3, STAT3, TAS2R31, EZH2, KCNK2, FAM20B,
MMP25, PIEZO2, SIRT1, MSX1, ITGAM, BMP6, CAMP, DLX5, WNT3A, PANX1, CCDC178, CRP, CTSS, TLR10, TAS2R10, TLR9, CALCA, CCL5, MAPK8, INS, IFNB1, SCN3A, FGF13, AMELX, CCL20,
TLR8, NELL1, C5AR1, WNT4, HMOX1, AMY1B, GSDMD, MMP10, CGAS

Gene set: Pulpitis
